# metabotropic

Organism: Homo sapiens
Source: Harmonizome dataset GeneRIF Biological Term Annotations
Set type: biological term
Association: gene-biological term associations from literature-supported statements describing functions of genes
Measurement: association by literature curation

Genes (27):
- P2RX7 (purinergic receptor P2X 7)
- COMT (catechol-O-methyltransferase)
- P2RY13 (purinergic receptor P2Y13)
- APP (amyloid beta precursor protein)
- GRM3 (glutamate metabotropic receptor 3)
- IL1B (interleukin 1 beta)
- GNAO1 (G protein subunit alpha o1)
- PIAS1 (protein inhibitor of activated STAT 1)
- ATM (ATM serine/threonine kinase)
- CFTR (CF transmembrane conductance regulator)
- GABBR1 (gamma-aminobutyric acid type B receptor subunit 1)
- GNAI1 (G protein subunit alpha i1)
- GRID2 (glutamate ionotropic receptor delta type subunit 2)
- HTR2A (5-hydroxytryptamine receptor 2A)
- GRM5 (glutamate metabotropic receptor 5)
- HOMER1 (homer scaffold protein 1)
- GRM8 (glutamate metabotropic receptor 8)
- ADCY5 (adenylate cyclase 5)
- GRM6 (glutamate metabotropic receptor 6)
- GRM1 (glutamate metabotropic receptor 1)
- FMR1 (fragile X messenger ribonucleoprotein 1)
- TAMALIN (trafficking regulator and scaffold protein tamalin)
- P2RX1 (purinergic receptor P2X 1)
- NOS1 (nitric oxide synthase 1)
- P2RY1 (purinergic receptor P2Y1)
- GRIA3 (glutamate ionotropic receptor AMPA type subunit 3)
- GRM2 (glutamate metabotropic receptor 2)
